Disease: oculocutaneous albinism
Species: Rattus norvegicus
Database: Rat Genome Database disease ontology annotations
Description: A syndrome characterized by abnormal pigmentation of the skin, hair and eyes.
Identifier: DOID:0050632
Synonyms: tyrosinase-negative albinism; tyrosinase-positive albinism; yellow mutant albinism
Parent terms: is a autosomal recessive disease; is a syndrome; is a Albinism
Child terms with annotated genes: Tietz syndrome (1); Nonsyndromic Oculocutaneous Albinism (11); Brown Oculocutaneous Albinism (1); Syndromic Oculocutaneous Albinism (50)
Evidence codes: IAGP association of genotype and phenotype; ISO sequence orthology; ISS sequence or structural similarity

Genes annotated directly (6):
- Tyrp1 (tyrosinase-related protein 1): ISO PMID:8651291
- Mitf (melanocyte inducing transcription factor): ISO from CTD PMID:9158138
- Tyr (tyrosinase): IAGP PMID:15760344; ISO from ClinVar PMID:10671066; ISO PMID:1642278; 4 more | treatment, ISO PMID:15250938
- Slc45a2 (solute carrier family 45, member 2): ISS from MouseDO
- Oca2 (OCA2 melanosomal transmembrane protein): ISO from ClinVar PMID:10649493; ISS from MouseDO
- Hps1 (HPS1, biogenesis of lysosomal organelles complex 3 subunit 1): ISO from ClinVar; ISO PMID:16185271

Further genes annotated to more specific terms (55):
Ap3b1 Ap3d1 Bloc1s3 Bloc1s4 Bloc1s5 Bloc1s6 Card14 Ccl5 Cd27 Cxcr4 Dct Dtnbp1 Elane Etv6 Hmgcr Hps3 Hps4 Hps5 Hps6 Il1rn Il36rn Itk Kxd1 Lpin2 Lrmda
Lyst Mc1r Mefv Mvk Nlrc4 Nlrp12 Nlrp3 Nod2 Prf1 Psmb8 Pstpip1 Rab27a Rab38 Rab38<ru> Rabggta Sgsh Sh2d1a Slc24a5 Slc7a11 Slc7a7 Smchd1 Sting1 Stx11 Stxbp2 Tnfrsf1a
Unc13d Vps33a Wdr45 Xiap Zdhhc15
